ribose phosphate diphosphokinase activity
Macaca mulatta, Gene Ontology annotations

Catalysis of the reaction: D-ribose 5-phosphate + ATP = 5-phospho-alpha-D-ribose 1-diphosphate + AMP + 2 H+.

Identifier: GO:0004749
Synonyms: ribose-phosphate pyrophosphokinase activity
Parent terms: is a diphosphotransferase activity
Aspect: molecular function
Evidence codes: IBA biological aspect of ancestor; IEA electronic annotation

Genes annotated directly (3):
- PRPS1 (phosphoribosyl pyrophosphate synthetase 1): enables, IEA; IBA
- PRPS1L1 (phosphoribosyl pyrophosphate synthetase 1 like 1): enables, IBA; IEA
- PRPS2 (phosphoribosyl pyrophosphate synthetase 2): enables, IEA; IBA
